# voluntary musculoskeletal movement

Organism: Gallus gallus
Source: Gene Ontology annotations
Aspect: biological process
Evidence codes: IEA electronic annotation

The movement of an organism or part of an organism using mechanoreceptors, the nervous system, striated muscle and/or the skeletal system that can be controlled at will.

Genes annotated directly (3):
- MAP1A (microtubule associated protein 1A): involved in, IEA
- VPS35 (VPS35 retromer complex component): involved in, IEA
- VTI1A (vesicle transport through interaction with t-SNAREs 1A): involved in, IEA

Identifier: GO:0050882
Parent terms: is a musculoskeletal movement
